CAV1
Homo sapiens, miEAA, miRTarBase mature

microRNAs (57):
hsa-miR-7-5p, hsa-miR-627-3p, hsa-miR-34b-5p, hsa-miR-4277, hsa-miR-4791, hsa-miR-5004-3p, hsa-miR-4463, hsa-miR-4468, hsa-miR-17-5p, hsa-miR-3973, hsa-miR-526b-3p, hsa-miR-519d-3p, hsa-miR-26b-5p, hsa-miR-107, hsa-miR-194-5p, hsa-miR-766-5p, hsa-miR-20b-5p, hsa-miR-199a-5p, hsa-miR-584-3p, hsa-miR-93-5p, hsa-miR-3140-3p, hsa-miR-208a-5p, hsa-miR-548ah-5p, hsa-miR-6792-3p, hsa-miR-106b-5p,
hsa-miR-203a-3p, hsa-miR-4645-5p, hsa-miR-192-5p, hsa-miR-3609, hsa-miR-4691-5p, hsa-miR-4517, hsa-miR-338-5p, hsa-miR-106a-5p, hsa-miR-5193, hsa-miR-4796-3p, hsa-miR-520g-3p, hsa-miR-4514, hsa-miR-208b-5p, hsa-miR-4673, hsa-miR-34c-5p, hsa-miR-556-5p, hsa-miR-3201, hsa-miR-4722-5p, hsa-miR-670-3p, hsa-miR-6749-3p, hsa-miR-124-3p, hsa-miR-520h, hsa-miR-103a-3p, hsa-miR-660-3p, hsa-miR-20a-5p,
hsa-miR-4692, hsa-miR-1238-3p, hsa-miR-873-5p, hsa-miR-1911-3p, hsa-miR-6165, hsa-miR-1261, hsa-miR-6753-5p
